Compound: WAY-334859
Species: Homo sapiens
Database: Probes & Drugs

Targets (10):
- MAPT (microtubule associated protein tau): biochemical pActivity 4.6
- ALDH1A1 (aldehyde dehydrogenase 1 family member A1): biochemical pActivity 5.85
- KDM4E (lysine demethylase 4E): biochemical pActivity 5.0
- HPGD (15-hydroxyprostaglandin dehydrogenase): biochemical pActivity 5.5
- HSD17B10 (hydroxysteroid 17-beta dehydrogenase 10): biochemical pActivity 5.35
- HTT (huntingtin): biochemical pActivity 5.7
- MAPK1 (mitogen-activated protein kinase 1): biochemical pActivity 5.2
- ALOX15 (arachidonate 15-lipoxygenase): biochemical pActivity 5.0
- AMPC: biochemical pActivity 4.35
- RORC (RAR related orphan receptor C): biochemical pActivity 4.9
